sensitive to cumene hydroperoxide
Schizosaccharomyces pombe, PomBase single-locus phenotype annotations

A phenotype observed in the vegetative growth phase of the life cycle in which cells show increased sensitivity to cumene hydroperoxide. Cells stop growing (and may die) at a concentration of cumene hydroperoxide that allows wild type cells to grow.

Identifier: FYPO:0002689
Synonyms: hypersensitive to cumene hydroperoxide; sensitive to cumene hydroperoxide during vegetative growth
Parent terms: is a increased sensitivity to chemical during vegetative growth

Genes whose perturbation gives this phenotype (5):
- pap1 (DNA-binding transcription factor, oxidative stress-responsive Pap1/Caf3): pap1delta (deletion, cell growth assay) PMID:16428309
- prr1 (stress-responsive DNA-binding transcription factor Prr1): prr1::ura4 (disruption, Not assayed or wild type, cell growth assay) PMID:16428309
- trx1 (thioredoxin Trx1): trx1delta (deletion, cell growth assay) PMID:18758731
- grx3 (CIA machinery monothiol glutaredoxin Grx3): grx3delta (deletion, cell growth assay) PMID:15796926
- sod1 (superoxide dismutase Sod1): sod1delta (deletion, cell growth assay) PMID:16428309
